# PECAM1 interactions

Organism: Rattus norvegicus
Source: Reactome, Enrichment Map gene sets
Note: members projected from human orthologs

Genes (12):
Fyn Inpp5d Itgav Itgb3 Lck Lyn Pecam1 Plcg1 Ptpn11 Ptpn6 Src Yes1

Identifier: R-RNO-210990.1
